Organism: Danio rerio
Source: Alliance of Genome Resources disease annotations
Evidence codes: IEA electronic annotation

Associated genes (1):
- slc25a12 (solute carrier family 25 member 12): implicated via orthology, IEA based on Aralar (Dme)

Disease: neonatal-onset type II citrullinemia
A citrullinemia characterized by poor growth, intrahepatic cholestasis, and increased serum citrulline that has material basis in homozygous or compound heterozygous mutation in the SLC25A13 gene on chromosome 7q21.
Identifier: DOID:0070341
Synonyms: CDNI; neonatal citrullinemia; neonatal citrullinemias; neonatal intrahepatic cholestasis caused by citrin deficiency; NEONATAL INTRAHEPATIC CHOLESTASIS DUE TO CITRIN DEFICIENCY; neonatal-onset citrullinemia type 2
Parent terms: is a autosomal recessive disease; is a Citrullinemia Type 2
